Gene set: Dual Incision In TC-NER R-HSA-6782135
Species: Homo sapiens
Database: Enrichr library Reactome 2022
Set type: genes taking part in a curated pathway
Resource: https://reactome.org/download-data

Genes (65):
- AQR (aquarius intron-binding spliceosomal factor)
- CCNH (cyclin H)
- CDK7 (cyclin dependent kinase 7)
- CUL4A (cullin 4A)
- CUL4B (cullin 4B)
- DDB1 (damage specific DNA binding protein 1)
- EP300 (EP300 lysine acetyltransferase)
- ERCC1 (ERCC excision repair 1, endonuclease non-catalytic subunit)
- ERCC2 (ERCC excision repair 2, TFIIH core complex helicase subunit)
- ERCC3 (ERCC excision repair 3, TFIIH core complex helicase subunit)
- ERCC4 (ERCC excision repair 4, endonuclease catalytic subunit)
- ERCC5 (ERCC excision repair 5, endonuclease)
- ERCC6 (ERCC excision repair 6, chromatin remodeling factor)
- ERCC8 (ERCC excision repair 8, CSA ubiquitin ligase complex subunit)
- GTF2H1 (general transcription factor IIH subunit 1)
- GTF2H2 (general transcription factor IIH subunit 2)
- GTF2H3 (general transcription factor IIH subunit 3)
- GTF2H4 (general transcription factor IIH subunit 4)
- GTF2H5 (general transcription factor IIH subunit 5)
- HMGN1 (high mobility group nucleosome binding domain 1)
- ISY1-RAB43 (ISY1-RAB43 readthrough)
- MNAT1 (MNAT1 component of CDK activating kinase)
- PCNA (proliferating cell nuclear antigen)
- POLD1 (DNA polymerase delta 1, catalytic subunit)
- POLD2 (DNA polymerase delta 2, accessory subunit)
- POLD3 (DNA polymerase delta 3, accessory subunit)
- POLD4 (DNA polymerase delta 4, accessory subunit)
- POLE (DNA polymerase epsilon, catalytic subunit)
- POLE2 (DNA polymerase epsilon 2, accessory subunit)
- POLE3 (DNA polymerase epsilon 3, accessory subunit)
- POLE4 (DNA polymerase epsilon 4, accessory subunit)
- POLK (DNA polymerase kappa)
- POLR1A (RNA polymerase I subunit A)
- POLR1B (RNA polymerase I subunit B)
- POLR2A (RNA polymerase II subunit A)
- POLR2B (RNA polymerase II subunit B)
- POLR2C (RNA polymerase II subunit C)
- POLR2D (RNA polymerase II subunit D)
- POLR2E (RNA polymerase II, I and III subunit E)
- POLR2F (RNA polymerase II, I and III subunit F)
- POLR2G (RNA polymerase II subunit G)
- POLR2H (RNA polymerase II, I and III subunit H)
- POLR2I (RNA polymerase II subunit I)
- POLR2J (RNA polymerase II subunit J)
- POLR2K (RNA polymerase II, I and III subunit K)
- POLR2L (RNA polymerase II, I and III subunit L)
- PPIE (peptidylprolyl isomerase E)
- PRPF19 (pre-mRNA processing factor 19)
- RBX1 (ring-box 1)
- RFC2 (replication factor C subunit 2)
- RFC3 (replication factor C subunit 3)
- RFC4 (replication factor C subunit 4)
- RFC5 (replication factor C subunit 5)
- RPA3 (replication protein A3)
- RPS27A (ribosomal protein S27a)
- SLC19A1 (solute carrier family 19 member 1)
- TCEA1 (transcription elongation factor A1)
- UBA52 (ubiquitin A-52 residue ribosomal protein fusion product 1)
- UBB (ubiquitin B)
- UBC (ubiquitin C)
- USP7 (ubiquitin specific peptidase 7)
- UVSSA (UV stimulated scaffold protein A)
- XAB2 (XPA binding protein 2)
- XPA (XPA, DNA damage recognition and repair factor)
- ZNF830 (zinc finger protein 830)
